Compound: N-phenylanthranilic acid
Species: Homo sapiens
Database: DSigDB
Evidence: ChEMBL activity

Targets (2):
- EHMT2 (euchromatic histone lysine methyltransferase 2): Potency 50118.7 nM; Potency 12589.3 nM; Potency 23778.1 nM
- LCK (LCK proto-oncogene, Src family tyrosine kinase)
